APEX1 (apurinic/apyrimidinic endodeoxyribonuclease 1)
Homo sapiens, TFLink, small-scale evidence

Targets (7):
- CCL2 (C-C motif chemokine ligand 2): inferred by curator [TRRUST]; PMID 29087512, 17045925
- CD19 (CD19 molecule): inferred by curator [TRRUST]; PMID 10666449, 29087512
- CYP11B2 (cytochrome P450 family 11 subfamily B member 2): inferred by curator [TRRUST]; PMID 22652909, 29087512
- NFKB1 (nuclear factor kappa B subunit 1): inferred by curator [TRRUST]; PMID 29087512, 17045925
- PTH (parathyroid hormone): inferred by curator [TRRUST]; PMID 29087512, 14633989
- RELA (RELA proto-oncogene, NF-kB subunit): inferred by curator [TRRUST]; PMID 29087512, 17045925
- SLC5A5 (solute carrier family 5 member 5): inferred by curator [TRRUST]; PMID 14630715, 29087512
